THAP7 human tf ARCHS4 coexpression
Homo sapiens, Enrichr library ARCHS4 TFs Coexp

Set type: genes whose expression correlates most with the named gene across public RNA-seq samples
Resource: http://amp.pharm.mssm.edu/archs4

Genes (299):
AAMP, ABCG1, ABT1, AC012314.1, AC012314.2, AC012314.3, AC012314.4, AC012314.5, AC012314.6, ADISSP, ADRM1, AK2, AKR7A2, ALG3, AMDHD2, AP2S1, APRT, ARF1, ARF5, ARFRP1, ARL6IP4, ARMC6, ATAD3A, AUP1, AURKAIP1,
BABAM1, BBLN, BCAT2, BLVRB, BOP1, BRMS1, BSG, C1QBP, CCDC106, CCDC124, CCDC85B, CCDC86, CCT7, CD320, CDC37, CDC45, CDCA4, CDKN2A, CDT1, CFL1, CHCHD2, CHLSN, CHMP6, CIB1, CIZ1,
COMT, COMTD1, COPE, COX5A, CSNK2B, CTU2, CYC1, DCUN1D5, DCXR, DDT, DDX49, DDX54, DDX56, DGCR6L, DNAJC9, DOK1, DPP7, DUS1L, DUS3L, DUT, DYNC2I2, ECI1, EEF1D, EGLN2, EIF3G,
EIF4A3, EIF4EBP1, EIF4H, EIF5A, EMD, EXOSC4, FADD, FAM174C, FARSA, FASTK, FASTKD4, FBXW5, FDX2, FEN1, FPGS, GADD45GIP1, GALK1, GCAT, GNB1L, GPS1, GPX4, GRWD1, GTF3A, GUK1, HMG20B,
HSD17B10, HSPBP1, IDH2, IFRD2, IMP3, INTS11, ISOC2, JMJD4, JOSD2, JTB, KIF22, LAGE3, LSM4, MACROD1, MAD2L2, MAF1, MBD3, MCM2, MCM7, MCRIP2, MDH2, MED15, MED16, METTL26, MIF,
MLST8, MRPL11, MRPL12, MRPL2, MRPL23, MRPL28, MRPL37, MRPL38, MRPL4, MRPL41, MRPS12, MRPS2, MRPS24, MRPS26, MRPS34, MRTO4, MVB12A, MYBBP1A, MZT2B, NAA10, NAPRT, NAXE, NCAPH2, NCLN, NDUFA11,
NDUFB10, NDUFS6, NDUFS8, NDUFV1, NELFB, NELFE, NENF, NME2, NME4, NOC2L, NOC4L, NR1H2, NSUN5, NT5C, NUBP2, NUDC, NUDT8, NXT1, OAZ1, OGFOD2, PA2G4, PAQR4, PAXX, PCTP, PDCD6,
PES1, PHB1, PHB2, PHF19, PIN1, PKMYT1, POLD1, POLD2, POLR2E, POLR2J, POLR2L, POLRMT, POP7, PPAN, PPP1CA, PPP1R14B, PPP1R35, PPP4C, PRADC1, PRAME, PRELID1, PRMT1, PRPF31, PRSS21, PSMA7,
PSMC3, PSMD3, PSMD8, PSMG1, PTBP1, PTGES2, PUF60, PUSL1, PYCR1, PYCR3, RAC3, RAD23A, RALY, RBM14, RBM42, RCE1, RER1, RFC2, RHOT2, RNASEH2A, RNASEH2C, RNF126, RNH1, RPL18, RPL8,
RPP25, RPS10, RPS15, RPS19BP1, RPS2, RPS6KB2, RPUSD1, RRP1, RRP7A, RUVBL2, SCAND1, SCO2, SCYL1, SDF2L1, SDHA, SDHAF1, SF3B4, SGTA, SIGIRR, SIGMAR1, SIVA1, SLBP, SLC25A1, SLC25A10, SLC39A3,
SLX1A, SMARCB1, SNAP47, SNAPC2, SNRPA, SNRPB, SRM, SSNA1, STOML2, STRA13, STUB1, SYNGR2, TBL3, TCF19, TEDC2, TFPT, THEM6, THOC6, THOP1, TK1, TMEM161A, TMUB1, TOMM40, TOP3B, TRABD,
TRAP1, TRAPPC5, TRAPPC6A, TRMT1, TRMT2A, TRMT61A, TSPO, TSSC4, TUFM, TUSC2, TYMS, UBAC1, UBE2J2, UBE2S, UBL4A, UFD1, VARS1, WDR18, YDJC, YIF1A, YIF1B, ZDHHC12, ZNF593, ZNF768
